Organism: Homo sapiens
Source: Harmonizome dataset Phosphosite Textmining Biological Term Annotations
Set type: biological term
Association: protein-biological term associations by occurrence of biological term in abstracts of publications describing phosphosite on protein
Measurement: association by text-mining

Genes (119):
ACACA, ACE, ADCY6, ADORA2A, ADRA2A, ADRB2, ADRB3, AGTR1, AKT1, AKT2, AMPH, ATP7A, ATXN1, BAG3, BDKRB2, CACNA1C, CALD1, CALM1, CAMK2A, CAMK2B, CCKAR, CDH5, CERT1, CFL1, CNR2,
CPEB1, CREB1, CRYAB, CUL5, DRD1, DUSP29, ECE1, EGFR, EIF2B5, ELK1, EPN1, ERCC3, ESR2, FANCG, GATA4, GHR, GJA1, GNA13, GP1BA, GP1BB, GSK3A, GSK3B, HCRTR1, HMGN1, HRH1,
HSP90AB1, IGFBP1, IL1R1, INSR, IRS1, ITGA3, ITGB3, ITPKA, ITPR1, KCNE1, KCNK3, KCNMB4, KCNQ1, KCNQ4, MAPK1, MAPK14, MAPK3, MAPT, MTOR, MUC1, NOS1, NOS3, NPY1R, NR3C1, NR5A1,
NTRK2, NUCLEOLIN, OPRD1, OPRK1, OPRM1, OSBP, PDCL, PDGFRB, PDPK1, PLA2G4A, PLCG1, PLD1, PLEC, PLIN1, PLN, PLSCR1, POLR2A, PPARA, PPP1R3A, PRKAA1, PTK2, PTK2B, PTPN11, PTPN6, RELA,
REPS2, RPS6, RPS6KB1, SELP, SHC1, SIRPA, SLC18A2, SNCA, SOX9, SRC, SSTR2, STAT5A, STMN1, TAGLN, TFRC, TP53, TPD52, TRPV1, VIPR1

Set: ovary
Female reproductive organ. (Experimental Factor Ontology, EFO_0000973)
